Organism: Homo sapiens
Source: DisGeNET, all sources
Class: Disease or Syndrome

Score 0.3 or more (2):
ABCA1, APOA1

Score below 0.1, mostly text-mined (16):
LPA, HDL3, HEATR6, ALB, APOB, APOC3, CETP, LCAT, VDR, ABCB6, ATXN2L, NIPSNAP3A, GPR162, NIPSNAP3B, JPH3, ABCB5

Disease: Hypoalphalipoproteinemia, Familial
UMLS: C1704429
